# ZNF750 (zinc finger protein 750)

Organism: Homo sapiens
Source: ChEA3 tissue library, heart
Content: genes co-expressed with the factor in samples of this tissue

Co-expressed genes (300):
ANO2, AL023875.1, FLT1, AC009060.1, FTLP6, MTRNR2L13, GUSBP3, IDO2, PCDHGA6, YWHAQP5, CFAP97D1, RP4-701O16.5, HERC2P8, HERC2P5, MCF2L, RPS12P5, GLIPR1L2, RP11-624J6.2, ADGRF5, PCDHGB8P, AL354822.1, TBC1D8B, PCDHGB9P, RP11-174N3.4, PCDHGA8,
RPS16P5, BRDT, IZUMO1, AC008759.1, PREX2, RP11-1060J15.3, CA5A, AC093826.1, AC010287.1, PCDHGA9, RP11-536C10.3, CFAP54, PLEKHG1, DOCK9, OR7D2, AC090154.1, AC017081.1, AC017081.3, RP11-266I3.1, RPL29P25, AL645728.1, TMEM212, RP11-454F8.2, CTB-159G17.3, LRRC74A,
PCDHGA5, AC073333.1, NFIA, SIDT1, AF111168.1, SLC52A1, RP5-1198O20.5, F8, ZNF485, AL365202.1, CH17-60O17.11, IGHVII-44-2D, MRPS17P1, TERB1, PKD1L1, FFAR1, AC002366.3, UPB1, ARHGAP31, LRRC57, GYG2P1, GFOD1, FCAR, ZBTB20, NPFFR1,
AC013474.4, C9orf153, B3GALNT1P1, IL12RB1, AC007347.1, PIK3R3, AP006285.1, AP006285.2, AL691477.1, PCDHGB2, AC004824.1, AC004824.2, MPV17L, NECTIN4-AS1, RP11-648O15.1, PDE6A, MTRNR2L7, MEFV, RPS20P22, AC005086.2, CTD-2522E6.4, RP11-44D5.1, ST8SIA6, HSPA4L, TACC1,
ASB3, RP11-294O2.1, RALGAPA2, GVINP1, IGHVII-23-1, RP11-34P1.1, ATP5PDP4, RP11-346I3.2, DNHD1, MPIG6B, BNIP3P28, RP11-333E13.4, ZBTB16, PCDHGA1, RP11-117N2.2, CLMN, SYNE1, AC107081.1, AFF1, PLEKHM1P1, ABCC9, PHC3, HIVEP2, PPP1R26P1, OLA1P2,
PCDHGB3, AGO3, PDZD2, AC073657.1, IGHVII-30-43, RP11-1113L8.6, KCTD9P1, RP11-477E3.2, PDE12, RP13-228J13.6, PCDHGA3, TMEM154, ZC3H11D, TPO, SFI1, ACER2, N4BP2L2, AC012454.4, XKR9, AL132640.1, RAPGEF5, GPR82, TMEM105, ADAMTS9, RAD17P2,
CDH18, AC063976.7, PTPRB, SLC5A5, RP11-809N15.3, RP11-592H6.3, RP5-1049G16.4, ABCA6, RP11-767N6.2, AC018463.4, CSF2RA, AC092933.4, SPATA31G1, PITPNM2, AL354828.2, ITGA1, TBC1D30, SYNE2, DGKE, SZT2, KLRD1, RP11-420A21.1, PCDHGB1, ASB18, NEDD9,
FCRL2, RPL12P20, ZNF26, RP11-1198D22.1, BCL2L14, CCDC68, KCNG4, AC074019.2, RP11-169L17.3, HIPK2, CBLB, ICOSLG, SAG, CEP112, ASH1L, FAM221A, VPS13D, RP3-415N12.1, TCP11L2, CFLAR, CCL22, IZUMO2, SFMBT2, TNXB, ZZEF1,
RP11-709A23.2, SNRPGP18, RP11-39E3.5, TSHZ1, RP3-509L4.3, SPIB, GS1-115G20.2, TMEM213, IGHVII-20-3, CAP2P1, AC131263.1, DOCK6, MESTP1, PCDHGC4, CCL5, PURA, RASAL2, RBMS1P1, SMG1P1, AC009977.1, PARP14, RP11-47I22.4, LYPD5, ARL17B, AC073072.1,
RP11-531F16.3, RP11-211A18.2, MLANA, ITGA6, FUT2, SMG1P3, BMPR2, ZNF562, CCDC144CP, AC073065.3, HTN3, PDE8A, RP11-44F14.1, KMT2E, MGAT4A, WNT9B, PDHA1P1, PARP15, NPIPB4, MOGAT3, OR4F13P, ZBTB25, PCDHGA2, C15orf40, KLF7,
CCNB2P1, AL353898.1, GTF2IP11, DIPK2B, RP11-317F20.2, RBMS2, HERC1, SLC47A2, RBMS3, RP13-198D9.4, NAP1L4P1, GRM6, CCDC122, AL136097.1, HMGB1P14, STARD8, TEK, ASZ1, RNF180, AC004953.1, KL, OPHN1, PRSS40A, PM20D1, PCDHGA7,
MTRNR2L10, TMEM145, RPL7L1P12, SPTBN1, INSR, RP11-16E23.4, RPS6P20, UNGP1, FBXL18, RP13-228J13.8, ESYT2, SMG1P5, GINS3, PNLIPP1, POU5F2, HSPE1P11, ZNF585B, TATDN1P1, CPAMD8, STAG3L5P, TNRC6B, S1PR1, SHOC1, RP11-1110J8.1, TMTC1
